GO term: macromolecule depalmitoylation
Species: Gallus gallus
Database: Gene Ontology annotations
Description: The removal of palymitoyl groups from a macromolecule.
Identifier: GO:0098734
Parent terms: is a macromolecule deacylation
Aspect: biological process
Evidence codes: IEA electronic annotation

Genes annotated directly: involved in, IEA (14):
- LYPLAL1 (lysophospholipase like 1)
- ABHD17A (abhydrolase domain containing 17A)
- ABHD13 (abhydrolase domain containing 13)
- A0A8V0ZAK7
- ABHD10 (abhydrolase domain containing 10)
- SYNJ2BP (synaptojanin 2 binding protein)
- ABHD17C (abhydrolase domain containing 17C)
- DESI2 (desumoylating isopeptidase 2)
- DESI1 (desumoylating isopeptidase 1)
- LYPLA2 (lysophospholipase 2)
- LYPLA1 (lysophospholipase 1)
- ABHD17B (abhydrolase domain containing 17B)
- CLN5 (ceroid-lipofuscinosis, neuronal 5)
- PPT1 (palmitoyl-protein thioesterase 1)
